Organism: Homo sapiens
Source: DGIdb

Targets (8):
- ATXN2 (ataxin 2): DTC
- CYP2C19 (cytochrome P450 family 2 subfamily C member 19): DTC
- CYP2C9 (cytochrome P450 family 2 subfamily C member 9): DTC
- CYP2D6 (cytochrome P450 family 2 subfamily D member 6 (gene/pseudogene)): DTC
- CYP3A4 (cytochrome P450 family 3 subfamily A member 4): DTC
- HSD17B10 (hydroxysteroid 17-beta dehydrogenase 10): DTC
- IDH1 (isocitrate dehydrogenase (NADP(+)) 1): DTC
- MAPT (microtubule associated protein tau): DTC

Compound: TCMDC-123869
